Organism: Homo sapiens
Source: Harmonizome dataset TargetScan Predicted Conserved microRNA Targets
Set type: microRNA
Association: target gene-microRNA associations predicted using conserved miRNA seed sequences
Measurement: association by computational motif search

Genes (265):
GLT6D1, CBX4, TWSG1, SH2B1, SAXO6, MOSPD1, TRPC4AP, EXTL3, SLC7A14, SNAPC1, HOXC10, SEMA4C, MTPN, IER3IP1, FHDC1, RAP2C, SS18L2, PRDM5, GDF6, LUZP6, RAB9A, L3MBTL1, ETF1, DRAM1, TRIM52,
NAAA, SLC7A3, DCP2, TPRG1, C5orf63, RADIL, RPUSD4, PBLD, ARHGEF4, EIF3A, ENAH, HTR7, EFHC1, KALRN, NUBPL, IRAG1, UBE2R2, PPP1R18, NAALADL2, WASF3, P2RY2, RCOR3, SEPTIN4, INO80, MTMR4,
CD3G, FAM120A, KTI12, NR2F2, TFCP2, SUDS3, CACNA2D2, DCAF7, BPTF, GLIPR2, OTUD3, RNF139, ZFAND1, SYNJ2BP, MRPS16, UQCC1, ACAP2, MPZL1, DOCK5, NHSL3, MAP2K4, TMPRSS11F, WDR43, TM9SF3, ZIC3,
SYDE1, PRDM16, CAVIN4, MFSD6L, MAP3K6, ZNF710, HIPK2, CARNMT1, GNG3, PURB, MIDN, ARID5B, TAL1, PSME4, DIS3, PPP2R2A, WNK1, SERF2, DUSP16, SP8, EIF4B, SMG1, KCNK10, ZFYVE28, CBL,
SHISA9, SNRK, JARID2, EXPH5, APOL1, ETV5, TNRC18, USP4, FRAT1, CCNDBP1, HMGCS2, CPD, ORC2, PPARGC1B, ACADSB, KCNG3, MKLN1, B4GALT2, ATP6V0A2, MID2, SRSF1, ARHGEF15, HUWE1, STMP1, IFT70A,
UBE2F, ZNF618, ZBTB5, IMPG2, CCPG1, PGBD5, RGS4, PATL1, HSPA13, ESRRG, NANOS1, LRRC55, MLLT11, PAX6, PPARGC1A, GRID1, ZCCHC14, ZNF436, IGFBP5, PIP5KL1, E2F1, C5orf24, ANKRD11, TBCEL, TRAPPC6B,
UBTD2, ELFN2, ERCC6L2, GANAB, SMARCD1, ASH1L, MATN1, IL17RA, TMEM9, TCEANC2, NOVA1, RET, NOTCH3, STX12, YES1, FBRSL1, PSKH1, ZDHHC15, BMPR1A, SLC12A2, STXBP5L, ANTXR1, CACNA1E, VCP, AP3M1,
BMPR2, RPGRIP1L, ENSA, LONRF2, FGF2, DLG3, PTPN3, CALCR, CLEC5A, SYN3, PARVA, CMTR1, RHO, APAF1, SV2B, USP37, SOCS7, RABL3, TSPAN3, RYBP, MTDH, LRATD2, TAP2, FAT3, NBL1,
RNF121, SH3BGRL2, MICOS10-NBL1, PHF21A, GPC6, NFIB, CPEB2, FAM229B, NPAS3, AGAP2, ZNF518A, CCER1, TNPO2, IQSEC2, TET3, ATRNL1, PTPN14, SPOCK1, ADAT2, NRK, CYB5R5, INSR, OSBPL3, RAD23B, SNX1,
KDM7A, ULK2, BNC2, MOB1B, ENTPD1, ST8SIA3, CPEB4, PHKA1, LMO4, CREBZF, MYLK4, MINK1, ELK1, FZD4, PSD3, PDK3, SH3TC2, AAK1, GPR26, TNPO1, DCP1A, SSH2, SRRM4, RLIM, TMTC1,
KCNN3, KIF3B, TANC2, GOSR1, RIMKLA, RIMKLB, HOOK3, IGF2BP1, GRK3, XIAP, ATXN1L, RRP15, CREB3L2, LIFR, PLCXD3

Gene set: hsa-miR-136
Link: http://www.targetscan.org/cgi-bin/targetscan/vert_70/targetscan.cgi?mirg=hsa-miR-136
